# Acrodysostosis

Organism: Homo sapiens
Source: Enrichr library DisGeNET
Set type: genes associated with a disease
Resource: https://www.disgenet.org

Genes (17):
ACKR3, ADRA1A, ADRA2B, APRT, BRS3, CREB1, CXCR6, EDNRA, ENO1, GNAS, GPR42, LPAR2, PDE4A, PDE4D, PRKAR1A, PTH, SSTR4
